Rapadilino syndrome
Homo sapiens, Enrichr library Rare Diseases AutoRIF Gene Lists

Set type: genes associated with a disease
Resource: https://amp.pharm.mssm.edu/geneshot/

Genes (9):
- BLM (BLM RecQ like helicase)
- COL2A1 (collagen type II alpha 1 chain)
- RECQL (RecQ like helicase)
- RECQL4 (RecQ like helicase 4)
- RECQL5 (RecQ like helicase 5)
- TWIST1 (twist family bHLH transcription factor 1)
- UBR1 (ubiquitin protein ligase E3 component n-recognin 1)
- UBR2 (ubiquitin protein ligase E3 component n-recognin 2)
- WRN (WRN RecQ like helicase)
